endocytic vesicle (GO:0030139)
Caenorhabditis elegans, WormEnrichr library GO Cellular Component 2018

Set type: genes annotated to a Gene Ontology cellular component

Genes (28):
fcho-1 Y51A2D.13 eea-1 soap-1 sta-2 snx-1 ced-6 snf-12 C52B11.5 rab-7 atg-18 lmp-1 rfip-1 E04F6.4 rab-5 lst-4 apa-2 mrp-4 snx-6 dyn-1 lrp-1 unc-108 rme-6 ccz-1 sac-2
chc-1 itsn-1 rab-14
